Organism: Homo sapiens
Source: Harmonizome dataset HMDB Metabolites of Enzymes
Set type: metabolite
Association: protein-metabolite associations by manual literature curation
Measurement: association by literature curation

Genes (34):
- CES1 (carboxylesterase 1)
- LIPG (lipase G, endothelial type)
- CPT1A (carnitine palmitoyltransferase 1A)
- PNLIPRP1 (pancreatic lipase related protein 1)
- PNLIP (pancreatic lipase)
- APOA5 (apolipoprotein A5)
- LIPA (lipase A, lysosomal acid type)
- LIPC (lipase C, hepatic type)
- MOGAT3 (monoacylglycerol O-acyltransferase 3)
- LPL (lipoprotein lipase)
- CETP (cholesteryl ester transfer protein)
- MOGAT2 (monoacylglycerol O-acyltransferase 2)
- PNPLA3 (patatin like domain 3, 1-acylglycerol-3-phosphate O-acyltransferase)
- LIPF (lipase F, gastric type)
- P4HB (prolyl 4-hydroxylase subunit beta)
- CD36 (CD36 molecule (CD36 blood group))
- APOC3 (apolipoprotein C3)
- CPT1B (carnitine palmitoyltransferase 1B)
- SLC27A1 (solute carrier family 27 member 1)
- CEL (carboxyl ester lipase)
- MTTP (microsomal triglyceride transfer protein)
- DGAT2 (diacylglycerol O-acyltransferase 2)
- MOGAT1 (monoacylglycerol O-acyltransferase 1)
- MGLL (monoglyceride lipase)
- APOA4 (apolipoprotein A4)
- DGAT1 (diacylglycerol O-acyltransferase 1)
- APOA1 (apolipoprotein A1)
- PNLIPRP2 (pancreatic lipase related protein 2 (gene/pseudogene))
- LIPE (lipase E, hormone sensitive type)
- PLB1 (phospholipase B1)
- APOB (apolipoprotein B)
- CPT2 (carnitine palmitoyltransferase 2)
- APOE (apolipoprotein E)
- PNPLA4 (patatin like domain 4, phospholipase and triacylglycerol lipase)

Gene list: TG(22:1(13Z)/20:1(11Z)/22:4(7Z,10Z,13Z,16Z))
Link: http://www.hmdb.ca/metabolites/HMDB51603
